# small lung

Organism: Mus musculus (genes given as human orthologs)
Source: Harmonizome dataset MPO Gene-Phenotype Associations
Set type: phenotype
Association: gene-phenotype associations from phenotyping studies of knockout mice
Measurement: association by various assays depending on phenotype

reduced size of the lung compared to controls (Mammalian Phenotype Ontology, MP_0003641)

Genes (86):
ACAN ADAM17 ADGRA2 ADRA2B ATR BAG6 BMAL1 CBY1 CCN2 CELSR1 COL2A1 CPLANE1 CREB1 CREBBP CYLD DCHS1 DEDD DHCR7 DLG1 ERRFI1 ESR1 EYA1 FAT4 FBLN1 FEN1
FENDRR FGF10 FGF18 FGF9 FGFR2 FUZ FXR1 GLI2 GLI3 HBEGF HES1 HHIP HYAL1 IFT88 KCNQ1OT1 KIF7 LAMA5 LAMC1 LOX LRP4 MAPK6 MGP MKS1 MMP14 MYCN
MYOG NFIB NKX2-1 NUBP1 PBRM1 PBX1 PCSK5 PDGFRA PKD1 POR PRDM16 PRRX1 PTGES3 PTH1R PTHLH RAF1 RDH10 RSPO2 SCRIB SEC24B SHH SNX5 SOX11 SPEG STK40
SYNE1 TBC1D32 TCF21 TGFB3 TLR2 TRPS1 VANGL2 WDR35 WNT2 WNT7B ZFPM2

Link: http://www.informatics.jax.org/searches/Phat.cgi?id=MP:0003641
